Organism: Homo sapiens
Source: DisGeNET, all sources
Class: Neoplastic Process

Score 0.3 or more (109):
WT1, MCAM, BAP1, BCL10, CALB2, CDKN2A, TP53, MSLN, NF2, EGFR, MIR126, EFEMP1, CTNNB1, NAT2, GSTM1, MET, BCL2, MDK, PARP1, IFNG, CSF1, EPHX1, HGF, IL1A, IL6,
MUC1, NGF, CCL5, CXCL12, TXN, VIM, PDPN, COPG1, SETD2, TRAF7, ANXA2, APOA1, C9, TNFRSF8, CDK6, CDKN1A, COL12A1, DDX3X, F9, FCN2, FGF9, MLANA, FN1, FTH1, GPR27,
GPR37, ICAM2, IL2RA, IL3, IL4, CXCL8, IL12B, ILK, KIT, LTA, MIF, CXCL9, SERPINA4, PTPRF, RAF1, RXRA, RYR2, CLEC11A, CCL3, CCL7, CCL23, SDC1, SLC2A1, SLC22A5, SMARCA2,
SOD2, TF, TFDP2, TGFB2, WNT3, FGF18, MTMR4, CCNE2, OSMR, ADAMTS2, ULK2, HDAC4, HEPH, SETDB1, ENOX2, SEMA4F, CXCL13, IGF2BP3, CCL27, LIMCH1, WWC1, SF3B1, CFAP45, AGO1, AGO2,
PYCARD, PLLP, FGD6, TBL1XR1, DDX51, NANOS1, MIR125A, MIR484, PWAR6

Score 0.1 to 0.3 (1):
- CRTAM (cytotoxic and regulatory T cell molecule)

Score below 0.1, mostly text-mined (310):
VEGFA, CD274, HMGB1, H3P10, LATS2, AQP1, DPP4, MDM2, YAP1, ALK, CD44, CDKN2B, CCN2, EPHA2, ERCC1, IL1B, SFRP4, SPP1, STAT3, TAFAZZIN, XRCC1, MINDY4, AKT1, BRCA1, CASP1,
CCND2, CSF2, CSF3, CYP19A1, ESR1, FHIT, FOXM1, GPC3, GSTT1, IFNA1, IFNA13, KDR, MTAP, PDGFA, MAPK7, PTEN, THBD, TNF, TNXB, TYMS, CFLAR, LATS1, PIAS3, MRPL28, HPSE,
SUB1, CKAP4, GREM1, NXT1, PBRM1, NLRP3, H3P9, ACVR1B, ADA, JAG1, ALCAM, ANXA4, APC, AR, ASIP, ASPA, ATF1, ATF3, CCND1, BMP2, BRCA2, BST1, C3, CA9, CALB1,
CAPS, CASP8, CD40LG, CDA, CDC42, CDH1, CDH3, CDK2, CDK4, CCR6, ABCC2, COL11A2, CREB1, CSRP1, CUX1, CYP1A1, DAPK1, DCK, DES, EGF, EPHA1, EPHB1, EPHB2, EPHB4, ERCC2,
ESR2, EWSR1, EZH2, F3, FOXO1, FLT1, FOLR1, FOLR3, MTOR, FUS, GABPA, GATA3, GJA1, GLB1, GCLM, GLI2, CXCR3, GSTP1, HCLS1, HIF1A, HLA-G, HMOX1, HSPA4, TNC, ICAM1,
IDUA, CFI, IFI27, IFN1@, IFNA2, IFNA17, IFNB1, IGF1, IGFBP3, IL2, IL2RB, IL13RA2, IL15, IL18, CXCL10, JUN, LGALS9, LTBP1, LTBP2, LTBP3, SMAD2, MCL1, CD46, MDM4, MMP2,
MMP9, MMP14, ABCC1, MSH3, MT-CO2, MYC, MYOD1, MYOG, NFE2L2, NGFR, NOS3, NRAS, PDGFB, PGF, ABCB1, SERPINA1, PIK3CA, PIK3CB, PIM1, PIK3CD, PIK3CG, PLAU, PLK1, PTPA, PPP6C,
MAPK3, PSEN1, PSMD9, PTCH1, PTGS2, PVALB, RAD23B, REN, RPE65, RPS27, RRM1, CCL11, SMARCB1, SMARCC1, SMO, SNRPB, SRC, SSAV1, ST14, SYK, TBXAS1, TCF3, ZEB1, TERT, TGM2,
TLR3, TNFRSF1B, TTF1, TTK, TNFRSF4, TXNRD1, UVRAG, VCAM1, VEGFC, VHL, YY1, CXCR4, SEMA3B, AD5, AXIN2, CUL1, GEMIN2, KHSRP, PDLIM4, TP63, TNFRSF10D, TNFRSF10C, NRP2, NRP1, SPHK1,
SCAF11, IL32, PDLIM7, NHERF2, ADIPOQ, NCR1, ATG5, APOBEC3B, ZEB2, SEMA3A, ZNRD2, TXNIP, DCTN6, PRDX3, IL24, PSIP1, RASSF1, PKP3, WIF1, KLRK1, DKK1, PTGR1, DICER1, SIRT1, PRAME,
SMUG1, EID1, BRD1, EHF, SIGLEC7, DKK3, RGCC, ZDHHC8, A1CF, NOX4, TMED7, GAL, LEF1, GDE1, SUFU, KRT20, OTUD4, TMEM127, LIMS2, KLHL1, SAV1, VSIR, METRN, FSD1, CD276,
ROPN1L, FSD1L, AJUBA, WNT3A, SCGB3A1, MRFAP1, MUC16, LIMS3, OSCAR, SLCO6A1, MPEG1, ASPM, TICAM2, GSTK1, GPR153, LIAT1, CCSER1, LINC01194, MIRLET7B, MIR130A, MIR132, MIR18A, MIR182, MIR21, MIR29C,
MIR31, MIR595, MIR625, SYCE1L, CD24, LIMS4, TMED7-TICAM2, KLRC4-KLRK1, MTCO2P12, H3P23

Disease: Malignant mesothelioma
UMLS: C0345967
